Organism: Homo sapiens
Source: UniBind robust binding sites (part 9 of 9)
Method: ChIP-seq peaks with a well-placed motif match, within 1000 bases of a transcription start site; from most of the collection's experiments

Genes with a site, most supported first, continued:
IGLV1-47, ENSG00000253631, ENSG00000253120, IGLV3-22, IGLV3-19, ENSG00000253590, IGLJ4, IGLC4, LOC124905170, BCR, BCRP8, ENSG00000290449, LOC124900476, ENSG00000224277, IGLL1, VPREB3, ENSG00000225098, ENSG00000215464, LRRC75B, ENSG00000284233, AL022323.5, LOC105372969, ENSG00000285690, IGLL3P, ENSG00000231933,
SEZ6L, LOC105372971, ENSG00000275942, ENSG00000277941, AL008638.4, LINC02554, LOC124905171, TTC28, Z93930.3, AL031186.1, NEFH, NIPSNAP1, AC004882.3, AC003681.1, ENSG00000289888, TCN2, MORC2-AS1, RN7SL633P, SMTN, AC005005.3, PRR14L, ENSG00000230866, RFPL2, SLC5A4-AS1, Z82198.1,
Z82196.1, ISX, TOM1, AL008635.1, MIR3909, RASD2, Z95114.4, MYH9, TXN2, EIF3D, CACNG2, ENSG00000234688, Z82185.1, NCF4-AS1, IL2RB, RAC2, PDXP-DT, MICALL1, POLR2F, C22orf23, PICK1, AL031587.2, AL022322.1, BAIAP2L2, TPTEP2-CSNK1E,
KCNJ4, KDELR3, APOBEC3A, APOBEC3B, APOBEC3B-AS1, APOBEC3C, ENSG00000284554, LOC107985563, APOBEC3G, SYNGR1, RPS19BP1, GRAP2, ENSG00000229999, RBX1, ENSG00000213857, ENSG00000235513, POLR3H, PMM1, DESI1, XRCC6, SMIM45, SEPTIN3, SMDT1, Z93241.1, RNU12,
BIK, MCAT, TSPO, LINC01639, SULT4A1, PNPLA5, RTL6, LINC00229, SMC1B, RIBC2, AL021391.1, LOC107985535, ENSG00000182257, AL121672.3, ENSG00000241990, MIRLET7A3, MIR4763, MIRLET7B, TTC38, LINC02925, GRAMD4, TRCR1, LINC01310, MIR3667HG, ENSG00000288834,
ENSG00000226954, AL671710.1, ENSG00000273137, CR559946.1, CR559946.2, SYCE3, AC000050.1, CHL1, CRBN, EGOT, MIR4790, AC023481.1, CAV3, OXTR, THUMPD3, AC026191.1, IL17RE, PRRT3-AS1, EMC3, ENSG00000291224, MIR885, LINC00606, SLC6A1, LOC102723663, TAMM41,
SYN2, RAF1, ENSG00000290072, ENSG00000223398, WNT7A, ENSG00000228242, ENSG00000290044, RNU6-905P, GRIP2, CCDC174, RBSN, ENSG00000289750, EAF1, METTL6, DPH3, OXNAD1, RNU7-10P, SATB1, ENSG00000287069, RAB5A, EFHB, AC099753.1, ZNF385D-AS1, ZNF385D, ENSG00000224237,
MTND4LP9, LINC01985, OSBPL10-AS1, ENSG00000223965, TRIM71, ARPP21, ENSG00000288972, XYLB, ACVR2B-AS1, CX3CR1, RPSA, PGAM1P3, ENTPD3, HHATL-AS1, CCDC13-AS1, HIGD1A, ENSG00000280571, POMGNT2, ANO10, AC006058.3, TOPAZ1, ZNF35, TGM4, CDCP1, ENSG00000288703,
CCR5, CCRL2, CCR5AS, TMIE, MYL3, KIF9, KLHL18, ELP6, CSPG5, CCDC51, TMA7, MIR6823, PFKFB4, UCN2, MIR4793, ENSG00000228350, IP6K2, IMPDH2, AC137630.3, QRICH1, ENSG00000290315, USP19, KLHDC8B, IHO1, C3orf62,
AMIGO3, MST1R, AC105935.1, RBM6, MIR6872, ENSG00000235058, CACNA2D2, MANF, ENSG00000288988, RAD54L2, IQCF5-AS1, RPL29, ENSG00000242849, TWF2-DT, TWF2, PPM1M, CACNA1D, CACNA2D3-AS1, WNT5A-AS1, AC121764.1, ERC2, CCDC66, SPATA12, ARF4, ENSG00000272146,
FLNB, ENSG00000283511, RPP14, HTD2, PDHB, AC119424.1, LINC00698, PRICKLE2-AS1, ADAMTS9-AS1, MAGI1-IT1, SLC25A26, KBTBD8, AC020655.1, AC114401.1, TAFA4, UBA3, ARL6IP5, ENSG00000240265, HMGB1P36, LOC105377155, AC105265.3, ENSG00000163602, RNA5SP136, GXYLT2, MYLKP1,
FAM86DP, LINC02018, ENSG00000272710, ENSG00000290410, ENSG00000241622, LINC02070, RNU6-712P, ENSG00000242911, EPHA6, ENSG00000285635, ST3GAL6, ENSG00000239445, NIT2, ADGRG7, TRMT10C, CEP97, ZPLD1, MYH15, LOC124900556, ENSG00000276763, DPPA2, AC078980.1, ENSG00000244142, ENSG00000240766, AC117509.1,
LOC105374042, LINC02044, NAA50, DRD3, AC092468.1, LOC105374058, B4GALT4, TMEM39A, ADPRH, ENSG00000272967, RPL10P7, POPDC2, GSK3B, GSK3B-DT, FSTL1, STXBP5L, AC072026.2, WDR5B, ENSG00000242531, WDR5B-DT, SEMA5B, MIR5002, ALG1L1P, ALDH1L1, ALDH1L1-AS2,
AC063919.1, KLF15, CFAP100, CFAP100-DT, LOC124906280, CHST13, RNA5SP138, TXNRD3, NUP210P1, LINC01471, PODXL2, ENSG00000285600, MGLL, CFAP92, EFCC1, ISY1, ISY1-RAB43, ENSG00000288996, ENSG00000289351, ALG1L2, FAM86HP, COL6A6, AC097105.1, NUDT16L2P, ACKR4,
NPHP3, NPHP3-AS1, NPHP3-ACAD11, ENSG00000214301, TF, SRPRB, AC080128.2, KY, AC016931.1, RPL31P23, DZIP1L, ARMC8, FOXL2, FOXL2NB, NMNAT3, ENSG00000249540, GRK7, TFDP2, ENSG00000242390, RPL8P3, ENSG00000241592, ENSG00000279320, ZIC4, ZIC1, AGTR1,
EEF1A1P45, ENSG00000241143, ENSG00000278234, SELENOT, GPR87, P2RY12, MRPL42P6, P2RY1, RAP2B, ENSG00000238755, RPL21P42, ARHGEF26, ARHGEF26-AS1, AC104472.1, ENSG00000230457, LINC00881, ENSG00000289409, PTX3, RARRES1, LOC100287290, C3orf80, IL12A-AS1, AC112770.1, SLITRK3, AC007849.1,
TERC, Telomerase-vert, ACTRT3, AC078802.1, MYNN, LRRC34, LRRIQ4, EIF5A2, ECT2, ANAPC15P2, LINC00501, AC026355.3, LINC02015, ZMAT3, PIK3CA, PIK3CA-DT, DNAJC19, ENSG00000289435, LOC105374243, DCUN1D1, RPS3P3, DVL3, CAMK2N2, FAM131A, EPHB3,
ENSG00000288576, ENSG00000283390, FETUB, HRG, SNORD2, RFC4, MCF2L2P1, ENSG00000289971, SST, BCL6, ENSG00000289331, ENSG00000290021, IL1RAP, AC092966.1, ATP13A4, ENSG00000225473, ENSG00000214145, CPN2, LRRC15, ENSG00000231770, LSG1, APOD, MUC4, ENSG00000260261, ENSG00000290762,
AC128709.1, SDHAP4, RPL35A, ZNF595, ENSG00000250238, PDE6B, ENSG00000242686, DGKQ, SLC26A1, RNF212, AC092535.4, ENSG00000215367, NKX1-1, AC147067.2, AL136360.2, CFAP99, RNU6-204P, MSANTD1, HGFAC, ENSG00000286900, ENSG00000250986, FAM86EP, ENSG00000253917, OTOP1, TMEM128,
ENSG00000289032, LYAR, ZBTB49, NSG1, ENSG00000280310, CYTL1, STK32B, EVC, PPP2R2C, MAN2B2, MRFAP1L2, LINC02482, GRPEL1, MIR95, RNA5SP152, LOC101928532, FAM86KP, DRD5, SLC2A9, ZNF518B, ENSG00000287154, LINC01097, ENSG00000246095, ENSG00000288951, CPEB2-DT,
AC099550.1, ZEB2P1, AC106894.1, FAM184B, ENSG00000250039, ENSG00000251516, DHX15, SEPSECS, ENSG00000281501, ZCCHC4, SLC34A2, AC024132.1, LINC02261, ENSG00000276507, PCDH7, ENSG00000286596, ENSG00000251182, DTHD1, AC098680.2, RNA5SP158, TLR6, LINC02265, UCHL1, UCHL1-DT, AC108050.1,
KCTD8, ATP10D, ENSG00000286294, CORIN, NFXL1, SLC10A4, ZAR1, FRYL, SGCB, USP46, USP46-DT, SNORA26, DANCR, MIR4449, ERVMER34-1, ENSG00000229585, CHIC2, ENSG00000287534, GSX2, SRD5A3, ENSG00000288695, EXOC1-AS1, AC022267.1, SPMAP2L, HOPX,
NOA1, ENSG00000250340, EPHA5, EPHA5-AS1, ENSG00000270228, ENSG00000198277, GC, COX18, CXCL8, CXCL1, EPGN, USO1, NAAA, ENSG00000234036, AC092674.1, LOC101928893, AC112253.1, PAQR3, ENSG00000249307, LINC00989, PRDM8-AS1, PRKG2, ENOPH1, HNRNPDL, TMEM150C,
SLC66A2P2, THAP9, THAP9-AS1, HPSE, WDFY3, WDFY3-AS2, ENSG00000284968, RPL31P24, ENSG00000249755, UNC5C, ENSG00000271474, STPG2-AS1, MIR3684, ENSG00000250496, ADH5, LOC100507053, DAPP1, SLC9B1, TACR3, AC004069.1, TET2, PPA2, PAPSS1, RPL34, RPL34-DT,
OSTC, ENPEP, LINC02945, MIR302CHG, ANK2, ENSG00000288921, NDST3, SEC24D, NDNF, TRPC3, AC053545.1, FGF2, LINC01091, ENSG00000250458, AC108075.1, HSPA4L, LINC02615, AC078850.2, ENSG00000248958, EEF1GP8, AC093916.1, AC108052.1, PABPC4L, SLC7A11, MGARP,
NDUFC1, NAA15, AC112236.2, ENSG00000290022, ENSG00000245112, HHIP, SMAD1, POU4F2, ENSG00000279376, AC097450.1, DCLK2, RNU7-194P, LRBA, RPS3A, GATB, RN7SL446P, ARFIP1, TIGD4, RNF175, LRAT, NPY2R, ENSG00000250538, MAP9, ENSG00000250398, LOC105377503,
AC096736.1, GLRB, ENSG00000279703, AC093817.2, GASK1B-AS1, PSME2P3, FSTL5, MARCHF1, TMEM192, KLHL2, GK3, TLL1, DDX60, DDX60L, NEK1, ENSG00000198948, LOC124900869, GALNTL6, SAP30-DT, HAND2-AS1, LINC02269, FBXO8, CEP44, AGA, AGA-DT,
LINC00290, ENSG00000177822, AC108142.1, TRAPPC11, RWDD4, IRF2-DT, AC099343.4, ENSG00000271538, ENSG00000248517, ENSG00000279460, CFAP97, CCDC110, ENSG00000249679, ENSG00000250620, ZFP42, TRIML2, LOC107986337, ENSG00000250523, SPICP4, PLEKHG4B, LRRC14B, SDHA, CCDC127, ENSG00000260774, ENSG00000286001,
SLC9A3, ENSG00000250385, ENSG00000249650, ZDHHC11B, LOC124906471, AC122719.3, NKD2, SLC6A18, CLPTM1L, ENSG00000286388, ENSG00000279908, AC091849.2, IRX1, ENSG00000259603, AC106799.1, ADAMTS16, ADAMTS16-DT, UBE2QL1, LINC02236, ADCY2, AC025174.1, LINC02199, LINC02221, ENSG00000278874, ENSG00000279450,
ENSG00000250106, ENSG00000251196, ENSG00000248145, NENFP3, DNAH5, ENSG00000249282, GUSBP1, AC091946.1, TRPC6P9, AC106754.1, PURPL, LOC100533667, C5orf22, DROSHA, GOLPH3, ENSG00000272086, RNU6-1079P, SUB1, NPR3, GDNF, MIR3650, C9, TTC33, OXCT1, ENSG00000248668,
AC034222.2, CCDC152, SELENOP, ANXA2R-AS1, MRPS30, MRPS30-DT, HCN1, ISL1, ARL15, ENSG00000288957, MIR449C, LOC101928505, PLK2, AC034234.1, PART1, ENSG00000273701, ENSG00000275634, KRT8P31, ELOVL7, LOC643307, HTR1A, ADAMTS6, ENSG00000229666, ENSG00000253801, AC010280.1,
CCNB1, KGD4, BDP1, MCCC2, CARTPT, ENSG00000251604, ENSG00000289639, AC116337.4, ENSG00000289535, GCNT4, ANKRD31, SV2C, CRHBP, ZBED3, ZBED3-AS1, PDE8B, OTP, ENSG00000254310, DMGDH, BHMT2, LOC124901013, ENSG00000250258, MTX3, THBS4, XRCC4,
TMEM167A, COX7C, RPL10AP9, TMEM161B, TMEM161B-DT, ENSG00000250156, ENSG00000245526, ENSG00000289008, AC008525.2, ARRDC3-AS1, ARRDC3, NR2F1, ENSG00000289274, ENSG00000278905, MCTP1, GPR150, AC008840.1, ENSG00000250362, AC008592.2, ERAP2, LOC105379100, AC010406.1, TMEM232, TSLP, WDR36,
AC008572.1, SRP19, DCP2, YTHDC2, AC094104.1, ATG12, AP3S1, ENSG00000271918, AC093295.1, HSD17B4, LOX, SNCAIP, ENSG00000272139, SNX2, AC025465.1, ADAMTS19, LYRM7, FNIP1, ENSG00000273217, ENSG00000279584, TH2LCRR, SOWAHA, ENSG00000250409, ENSG00000280104, FSTL4,
ENSG00000279469, XTBD1, RPS10P11, MTND5P11, MTND4P12, ENSG00000263963, CXCL14, ENSG00000277859, TRPC7, ENSG00000248351, SPOCK1, NPY6R, CDC23, ENSG00000289267, EGR1, SNORD63, SIL1, PAIP2, ECSCR, ENSG00000279686, ENSG00000249689, AC008667.1, ENSG00000250692, NRG2, IGIP,
AC008438.2, PCDHB3, PCDHB16, ENSG00000279068, PCDHB12, PCDHGB1, AC005618.3, PCDHGA10, PCDHGC4, FCHSD1, ARAP3, AC005753.1, AC005753.3, PCDH12, YIPF5, KCTD16, TCERG1, STK32A, ENSG00000250343, DPYSL3, ENSG00000288774, ENSG00000289430, ABLIM3, GRPEL2, ENSG00000285736,
PCYOX1L, ENSG00000253618, RNU6-588P, CSF1R, SLC6A7, ARSI, TCOF1, CD74, RPS14, SYNPO-AS2, GPX3, AC011374.1, AC091962.1, GALNT10, AC010476.2, SGCD, HAVCR2, MED7, EBF1, IL12B, ENSG00000249738, ADRA1B, TTC1, MIR3142HG, GABRG2,
HMMR, NUDCD2, LOC102546299, TENM2, ENSG00000279739, RARS1, SPDL1, INSYN2B, FOXI1, C5orf58, GABRP, TLX3, ENSG00000275038, SH3PXD2B, LOC101928093, BNIP1, ENSG00000253172, BOD1, LOC107986482, CPEB4, NSG2, MSX2, ENSG00000251670, MIR4634, HRH2,
ARL10, ENSG00000280139, MIR4281, AC113391.2, LINC01574, RGS14, TMED9, ENSG00000285978, GRM6, ADAMTS2, CBY3, RPS8P7, BTNL8, AC008443.9, AL033381.3, FOXF2, ENSG00000280423, MIR4645, ENSG00000232999, ENSG00000272277, AL445309.1, ENSG00000219992, ENSG00000217566, AL162718.1, ENSG00000220446,
RPL34P16, ENSG00000288860, RIOK1, CAGE1, BMP6, MIR5689HG, ENSG00000229401, PAK1IP1, C6orf52, MAK, AL445430.2, AL022724.2, EDN1, LOC100130357, GFOD1, ENSG00000237786, RNF182, RNU6-645P, MIR4639, CAP2, TPMT, DEK, RNU6-263P, ENSG00000225832, AL512380.1,
NGRNP4, NRSN1, RIPOR2, AL133268.4, U91328.2, H1-1, H3C2, H3C3, H2AC6, H1-4, H3C5P, H1-3, H3C8, H2AC10P, H2BC10, ENSG00000290789, BTN3A1, BTN3A3, BTN1A1P1, LOC105374988, ZNF204P, AL031118.1, LINC01012, H3C10, H3C11,
H2BC17, H2AC17, RNU7-26P, OR2W4P, ZNF165, AL121944.1, ZSCAN9, ENSG00000286819, Z98745.2, LINC00533, HCG15, ZNF311, ENSG00000290479, MOG, HLA-F-AS1, ENSG00000227758, ENSG00000273340, AL645939.4, HLA-H, ENSG00000230521, ENSG00000227262, HLA-K, HLA-A, ENSG00000227766, RNF39,
RPP21, ENSG00000236405, LINC02569, PRR3, ABCF1, ENSG00000290047, ATAT1, DHX16, NRM, MIR4640, VARS2, CDSN, PSORS1C1, HLA-C, ENSG00000288813, ENSG00000271581, ENSG00000228432, AL671883.3, TNF, LST1, C6orf47, MPIG6B, SLC44A4, EHMT2-AS1, AGPAT1,
NOTCH4, HLA-DOB, PSMB8-AS1, PSMB8, AL645941.3, ENSG00000225463, B3GALT4, PFDN6, WDR46, MIR6834, RGL2, ENSG00000289100, LINC00336, UQCC2, DEF6, TULP1, LHFPL5, MAPK13, PNPLA1, ETV7, KCTD20, PXT1, STK38, ENSG00000287891, CCDC167,
BTBD9, GLO1, KCNK17, UNC5CL, ADCY10P1, AL031778.1, TREML2, MIR4641, BYSL, MED20, ENSG00000288721, ENSG00000223946, C6orf132, ATP6V0CP3, RPL7L1, RRP36, CUL7, CRIP3, AL136131.2, LINC02537, AL157371.1, MYMX, MIR4647, TMEM151B, ENSG00000272442,
ENSG00000286417, RUNX2, CYP39A1, SLC25A27, PLA2G7, TNFRSF21, ENSG00000164393, CENPQ, MMUT, LOC100505985, PKHD1-AS1, ENSG00000270382, ENSG00000216775, LOC730101, RNU6-464P, ENSG00000219163, SACK1B, ENSG00000276576, KIAA1586, RAB23, KHDRBS2, RNU7-66P, ADGRB3, ENSG00000230910, LOC127898563,
SDHAF4, SMAP1, B3GAT2, LOC100132834, RIMS1, LOC100422453, HTR1B, MEI4, HMGN3, AL360157.1, ENSG00000286875, RIPPLY2, AL139232.1, MRAP2, CEP162, TBX18, NT5E, ENSG00000280232, ENSG00000218698, ORC3, RARS2, RNGTT, ENSG00000280277, ENSG00000289931, ENSG00000220960,
PNRC1-DT, SRSF12, UBE2J1, RPL5P19, ENSG00000289501, MCHR2, MCHR2-AS1, ENSG00000216378, GRIK2, ENSG00000217120, LIN28B, LIN28B-AS1, ENSG00000290011, POPDC1, POPDC1-AS1, PRDM1, ENSG00000276620, SEC63, ENSG00000272476, ENSG00000224987, MTHFD2P3, SNORA73, OSTM1-AS1, LINC00222, LOC100420531,
GTF3C6, LINC02541, ENSG00000289925, ENSG00000289198, AL138830.1, TRAPPC3L, RSPH4A, ZUP1, GOPC, TBC1D32, ENSG00000218180, LOC124901391, TPD52L1, HDDC2, HEY2-AS1, ENSG00000213133, ARHGAP18, TMEM244, L3MBTL3, ENSG00000280155, RPS12, SLC18B1, TCF21, PEX7, SLC35D3,
OLIG3, REPS1, TXLNB, LINC01625, ENSG00000288714, ENSG00000236822, AIG1, ENSG00000229017, FUCA2, SF3B5, LOC100420214, GRM1, RAB32, STXBP5-AS1, STXBP5, SAMD5, PPIL4, KATNA1, ULBP2, RAET1L, ULBP3, RMND1, ENSG00000226193, SYNE1, VIP,
IPCEF1, LOC101928868, ENSG00000288520, TFB1M, AL355297.2, MIR4466, ENSG00000288910, ENSG00000226032, SLC22A3, LPAL2, ENSG00000292246, ENSG00000286805, PACRG, PRKN, PACRG-AS1, DKFZp451B082, AL136225.1, AL450345.1, AL133538.1, AL627443.3, LOC107986669, SFT2D1, LOC100289495, AL356123.1, AL009178.3,
AL136129.1, THBS2, AL135910.1, LINC00242, AL596442.2, ENSG00000227508, FAM157D, ENSG00000287883, AC093627.3, LOC116435278, PRKAR1B-AS2, PRKAR1B, DNAAF5, COX19, MICALL2, ELFN1-AS1, AC104129.1, MAD1L1, MIR4648, AMZ1, CARD11, AP5Z1, MIR4656, ENSG00000188365, AC093620.1,
RNF216, ENSG00000235944, ENSG00000291099, CYTH3, ZNF12, CCZ1B, ENSG00000244167, ENSG00000271526, PHF14, VWDE, AC011287.1, AGMO, SNX13, ENSG00000279048, AC003986.2, AC003986.1, RAPGEF5, RPL12P10, ENSG00000226329, MIR148A, SNX10-AS1, HOXA2, ENSG00000253552, HOXA6, HOXA-AS3,
HOXA7, HOXA9, HOXA10-AS, MIR196B, HOXA13, ENSG00000243766, ENSG00000276609, AC004080.17, AC004080.1, EVX1, EVX1-AS, JAZF1, AC005162.2, AC004593.2, MIR550A3, LOC105375216, AQP1, ADCYAP1R1, PDE1C, SLC25A5P5, NT5C3A, ENSG00000228015, BMPER, AC009262.1, LINC03013,
AC083864.1, MARK2P7, SFRP4, EPDR1, TRGJP, TARP, ENSG00000231916, TRGV2, AMPH, YAE1-DT, YAE1, ENSG00000106540, RN7SL496P, MIR4649, MYL7, CAMK2B, NPC1L1, FASTKD4, ENSG00000290107, SYSRN, AC023669.1, C7orf57, ENSG00000285536, VWC2, IKZF1,
RNU6-1091P, FIGNL1, ENSG00000290114, ENSG00000288798, ENSG00000288525, ENSG00000218586, ENSG00000280890, LANCL2, ENSG00000227910, ENSG00000287588, ZNF680, ZNF273, ENSG00000289108, ZNF92, VKORC1L1, ENSG00000249319, TPST1, ENSG00000177418, RABGEF1, AC027644.3, TMEM248, TYW1, AC069280.2, CALN1, GTF2IP4,
SPDYE10, FZD9, MLXIPL, BUD23, DNAJC30, STX1A, ENSG00000225969, AC099398.1, GTF2IRD2, PMS2P2, STAG3L1, ENSG00000242073, POM121C, ENSG00000219039, MIR4651, STYXL1, MDH2, ENSG00000290729, ENSG00000228829, ENSG00000290730, ENSG00000237620, MAGI2, AC005008.2, ENSG00000233491, HGF,
LINC03017, AC074183.1, ENSG00000280325, ABCB4, TEX47, STEAP2, STEAP2-AS1, FAM237B, AC002456.1, AC079760.1, ERVW-1, PON3, ENSG00000290101, PON2, PDK4, DYNC1I1, ENSG00000231764, ENSG00000274709, LMTK2, NPTX2, ZNF789, ZNF655, ENSG00000272647, TMEM225B, TRIM4,
GJC3, AZGP1P1, LOC105375423, COPS6, TAF6, CNPY4, MBLAC1, AC073842.2, LAMTOR4, ENSG00000288976, ENSG00000292277, AC005071.1, ENSG00000289690, ENSG00000289691, ENSG00000289760, SAP25, TFR2, ACTL6B, MUC3A, MOGAT3, ENSG00000278683, AZGP1P2, MIR4285, POLR2J3-UPK3BL2, POLR2J3,
POLR2J2, POLR2J2-UPK3BL1, NAPEPLD, DNAJC2, ENSG00000271482, DUS4L, COG5, DUS4L-BCAP29, SLC26A4, ENSG00000233705, DLD, RNA5SP237, LOC107986837, CAPZA2, RNA5SP239, ST7-AS1, ENSG00000273571, ENSG00000273596, ENSG00000288635, AC106873.1, AC002465.2, ENSG00000234001, KCND2, TAS2R16, RNU6-296P,
ENSG00000289345, COX6A1P6, TMEM229A, AC006148.1, ZNF800, ENSG00000292309, ENSG00000289434, METTL2B, IMP3P2, ATP6V1F, FLNC-AS1, KCP, SSMEM1, CPA5, LOC101928782, PLXNA4, CHCHD3, RNU6-92P, ENSG00000273297, AKR1B1, AKR1B15, CALD1, CNOT4, NUP205, STMP1,
MTPN, DGKI, ENSG00000289438, TRIM24, ENSG00000234658, KIAA1549, ZC3HAV1L, ZC3HAV1, KDM7A, KDM7A-DT, ENSG00000103200, DENND2A, ENSG00000285904, MRPS33, AC073878.2, AC004918.4, ENSG00000242736, TRBV8-1, TRBV7-3, TRBV6-7, TRBV6-8, TRBV20-1, CASP2, ENSG00000231840, ENSG00000176510,
ENSG00000226592, ENSG00000286171, AC073140.2, RNY3, ZNF212, AC004877.1, LRRC61, ENSG00000188707, AC005586.2, ENSG00000284048, NOS3, ASIC3, FASTK, ASB10, CHPF2, SMARCD3, AC005486.1, CRYGN, RHEB, GALNTL5, AC074257.1, AC099552.3, LOC105375587, ENSG00000218672, AC008060.4,
LOC105375594, AC008060.2, LOC389602, LOC105375610, AC007269.1, ENSG00000279852, AF067845.5, AF067845.4, MIR596, LOC105377779, CSMD1, MCPH1, MCPH1-DT, ANGPT2, AF287957.1, MIR8055, AGPAT5, ENSG00000249898, ENSG00000284617, ERI1, MIR124-1HG, LINC03022, AC104964.2, PRSS55, SOX7-AS1,
MIR1322, ENSG00000253695, PINX1, XKR6, FAM167A-AS1, AF131216.5, ENSG00000227203, DEFB134, ENSG00000284724, MIR3926-1, MIR3926-2, RNU6-397P, MICU3, ENSG00000289225, VPS37A, CNOT7, ENSG00000279271, ENSG00000280453, ENSG00000277466, AP006248.6, ASAH1, ENSG00000245281, NAT1, LOC100128993, LPL,
ENSG00000253178, AC015468.3, LINC02153, AC021613.1, AC103719.1, LOC124901902, GFRA2, XPO7, NPM2, FGF17, DMTN, LGI3, PHYHIP, ENSG00000248235, AC105046.1, EGR3, CHILL1, LOC254896, ENSG00000284956, SLC25A37, NEFM, ENSG00000253535, AC107373.2, NEFL, ENSG00000287185,
LOC124901864, PPP2R2A, ADRA1A, TRIM35, CLU, SCARA3, AC084262.1, LINC02209, ENSG00000279041, GTF2E2, PPP2CB, MAK16, SNORD13, ENSG00000253569, LINC01605, ENSG00000280064, ADRB3, ASH2L, AC016813.1, AC108863.2, TM2D2, ENSG00000289853, ZMAT4, AC009630.2, NKX6-3,
ENSG00000289514, ENSG00000271938, ENSG00000289603, PLAT, IKBKB, IKBKB-DT, SLC20A2, SMIM19, FNTA, POMK, ENSG00000276685, ENSG00000254348, ENSG00000248347, ENSG00000253817, CLXN, PXDNL, ENSG00000254314, AC022034.3, ATP6V1H, AC113194.1, MRPL15, LOC105375840, ENSG00000274310, SNORA1B, CHCHD7,
PLAG1, PENK, PENK-AS1, AC104051.1, ENSG00000254103, NSMAF, AC068389.1, ENSG00000254120, AC120042.1, GGH, ENSG00000253555, ARMC1, DNAJC5B, TRIM55, ENSG00000285655, PREX2, C8orf34, C8orf34-AS1, SLCO5A1, SLCO5A1-AS1, ENSG00000247570, ENSG00000288966, MSC-AS1, MSC, TRPA1,
RDH10-AS1, AC111149.2, STAU2-AS1, ENSG00000254105, RNU6-1300P, ZFHX4-AS1, PKIA, ENSG00000253919, ENSG00000253516, AC012533.1, ENSG00000254027, ZFAND1, SNX16, LINC02235, CA1, DECR1, LOC105375635, C8orf88, MIR4661, LINC02906, AC016885.2, ENSG00000275386, CDH17, FSBP, AC068189.1,
UQCRB, UQCRB-AS1, MTERF3, MTDH, AP002982.2, MATN2, ERICH5, KCNS2, RPL19P14, ENSG00000253180, ENSG00000253912, RGS22, SPAG1, LOC124901990, RNU6ATAC41P, MIR5680, ENSG00000250684, AC025370.1, SLC25A32, DCAF13, ENSG00000285982, RSPO2, LINC01609, ENSG00000253434, RAD21,
RAD21-AS1, MIR3610, COLEC10, ENPP2, COL14A1, MTBP, MRPL13, SNTB1, AC100872.2, RNU6-628P, FER1L6-AS1, AC100871.2, LINC00964, LOC105375743, ENSG00000253111, ENSG00000278324, MIR1207, ENSG00000254275, ENSG00000229140, GSDMC, ENSG00000253720, KCNQ3, PHF20L1, MIR7848, NDRG1,
ENSG00000283197, MIR30B, FAM135B, AC011676.4, MROH5, LOC124902031, C8orf90, AC025839.1, MIR1302-7, LINC00051, ADGRB1, ENSG00000289411, AP006547.1, LYNX1, LY6H, ENSG00000264668, MINCR, ZC3H3, RN7SKP175, AC067930.8, NAPRT, ENSG00000279605, PYCR3, ENSG00000254812, ENSG00000181135,
NRBP2, AC109322.2, MIR661, MIR6846, GPAA1, WDR97, TSSK5P, MIR7112, AC233992.1, MIR6848, ENSG00000271698, CPSF1, AC233992.3, SLC39A4, MIR6893, FOXH1, ENSG00000255182, LRRC24, ZNF251, ENSG00000231808, RPL12P25, AL358976.2, AL353614.1, RCL1, IGHEP2,
INSL6, INSL4, PLGRKT, AL136980.1, GLDC, MAHAC, AL161443.1, PTPRD, PTPRD-DT, ENSG00000223672, ENSG00000288556, TTC39B, ENSG00000233551, RPS6, TUBB8P1, CDKN2B-AS1, AL449423.1, IFT74, PLAA, MOB3B, ENSG00000285103, ENSG00000230097, ENSG00000223421, RNA5SP281, TOPORS,
ENSG00000288684, NDUFB6, DNAJA1, NFX1, AQP7, LOC105376020, ENSG00000270542, NOL6, TRBV20OR9-2, PTENP1, PTENP1-AS, PRSS3, DCAF12, UBAP1, DNAI1, FAM219A, CNTFR, DCTN3, PHF24, FANCG, ARHGEF39, SPAG8, GNE, ENSG00000250850, PAX5,
ZCCHC7, LOC105376034, TOMM5, ENSG00000256966, FRMPD1, TRMT10B, EXOSC3, IGFBPL1, ENSG00000237846, ENSG00000284116, LOC107984035, LOC100996643, ENSG00000172014, ANKRD20A5P, ENSG00000224106, ENSG00000289725, ENTREP1, GDA, AL451127.2, TRPM6, NMRK1, OSTF1, GNA14, RPS20P25, IDNK,
KIF27, DAPK1, AL772337.2, ENSG00000279154, LINC02843, MIR4289, LINC03062, DIRAS2, SYK, AL162585.1, PRSS47P, CENPP, SUSD3, PHF2, MIR4291, BARX1, AL161729.3, ERCC6L2-AS1, ERCC6L2, ENSG00000237212, LOC158434, RNU6-1160P, AL133477.2, TMOD1, TRMO,
AL499604.1, NANS, TBC1D2, GABBR2, GALNT12, LOC124902229, COL15A1, ENSG00000270412, PLPPR1, ALDOB, ENSG00000270982, PGAP4, GRIN3A, FSD1L, ENSG00000226825, RPL31P43, AL358779.1, RNF183, BSPRY, LINC00474, PAPPA, ENSG00000289735, MRRF, OR1K1, PDCL,
ZBTB6, CRB2, AC006450.1, NEK6, ADGRD2, WDR38, AL162391.1, AL161731.1, ZBTB43, ANGPTL2, AK1, ST6GALNAC6-1, AL360268.2, LCN2, BBLN, MIR199B, MIR3154, MIR219A2HG, SPTAN1, LOC101929270, AL158151.4, ENSG00000236146, ENSG00000226355, MIR6855, NCS1,
RPL19P15, PRDM12, LAMC3, LOC124900284, NUP214, PLPP7, PRRT1B, AL160271.2, NTNG2, AL445645.1, AK8, SPACA9, CEL, MED22, RPL7A, ADAMTS13, MYMK, ADAMTSL2, FAM163B, AC002101.1, DBH-AS1, BRD3, LOC101928384, MIR4669, ENSG00000204011,
LOC105376314, ENSG00000279935, LCN1, SOHLH1, LHX3, CR392000.2, CCDC187, ENSG00000274356, LCN10, LCN6, ENSG00000204003, LCN15, ENSG00000273066, ENSG00000272679, CCDC183-AS1, MIR4292, MAMDC4, ENSG00000198454, PTGDS, ENSG00000284341, ENSG00000148362, ENSG00000279073, TMEM210, ENSG00000261793, TPRN,
TMEM203, NDOR1, RNF208, SLC34A3, STPG3, NSMF, MT-TF, MT-RNR1, MT-ND1, MT-TL1, MT-ND3, MT-ND4, MT-CO3, MT-TG, MT-TR, MT-ND4L, LINC00685, CRLF2, ENSG00000236017, ARSL, ARSF, ENSG00000228459, MXRA5, FAM9B, RNU6-800P,
PRPS2, TMSB4X, ENSG00000197582, TCEANC, GLRA2, MOSPD2, FANCB, CLTRN, ENSG00000285602, CA5BP1, MAP7D2, CNKSR2, LOC124905258, MBTPS2, CYTH1P1, EIF2S3, LOC124900492, PCYT1B-AS1, MAGEB16, CFAP47, ENSG00000235510, RPGR, ENSG00000289068, ATP6AP2, ENSG00000223714,
EFHC2, KRABD4, CHST7, ENSG00000226048, RP2, JADE3, SYN1, CFP, CXXC1P1, ZNF81, TBC1D25, GLOD5, PCSK1N, OTUD5, ENSG00000288908, WDR45, ENSG00000289245, MAGIX, SYP, CACNA1F, ENSG00000230216, PPP1R3F, ENSG00000286181, ENSG00000290184, DGKK,
TSPYL2, MIR6894, IQSEC2, MPV17L2P1, AC233728.1, FAM120C, MAGEH1, ENSG00000227486, KLF8, FAAH2, AL356317.2, ZC3H12B, AL034397.2, ENSG00000226820, AL158069.1, EDA, AL158141.1, DGAT2L6, FOXO4, NLGN3, GJB1, RTL5, PIN4, CITED1, HDAC8,
ENSG00000285547, SLC16A2, ABCB7, MIR325HG, SPRYD7P1, ATP7A, ENSG00000248503, TAF9B, TBX22, SH3BGRL, HMGN5, POU3F4, ENSG00000279437, MIR548I4, APOOL, POF1B, ENSG00000271205, LOC107985643, KAT7P1, ENSG00000281566, PCDH19, TSPAN6, SRPX2, TRMT2B, DRP2,
TAF7L, TMSB15A, AL035427.1, AL035427.2, GPRASP2, ARMCX5-GPRASP2, BEX1, BEX4, TCEAL7, BEX3, MORF4L2, ENSG00000231154, TMEM31, RAB9B, SLC25A53, PWWP3B, CLDN2, ENSG00000289923, LOC101928335, COL4A5, IRS4, ENSG00000237863, NXT2, DCX, TRPC5OS,
TRPC5, RTL4, ENSG00000241743, SLC6A14, WDR44, LINC01285, NUDT19P6, LINC03098, RNF113A, NDUFA1, LAMP2, SMARCA1, LOC105373334, SASH3, UTP14A, RAB33A, ENSG00000225046, IGSF1, ENSG00000241418, RPSAP63, RPS7P12, MOSPD1, SMIM10, ENSG00000231513, LINC00892,
LINC02931, ZIC3, LINC00632, SLITRK2, LOC105373347, MIR510, EOLA1, ENSG00000241489, TMEM185A, MAMLD1, PRRG3, GABRE, GABRA3, LOC124905237, TREX2, ATP2B3, PNCK, L1CAM-AS1, HCFC1-AS1, MIR3202-1, MIR3202-2, EMD, SNORA70, ATP6AP1, ATP6AP1-DT,
ENSG00000235991, ENSG00000224978, TMLHE, TRPC6P1, PRKY, ENSG00000289826, DUX4L19, GYG2P1, ENSG00000114374, ENSG00000286009, ENSG00000241859, NLGN4Y, TTTY14

Transcription factor: TFAP2A (transcription factor AP-2 alpha)
